STK4 (serine/threonine kinase 4)
Homo sapiens, KEA3, ARCHS4.coexp library

Content: genes co-expressed with the kinase across public RNA-seq samples

Co-expressed genes (300):
USP15, AOAH, STK17B, GRK2, IL6R, IL27RA, DOCK2, FCMR, ZAP70, TAP1, GIMAP8, BIN2, MCTP2, HCK, GRK6, ARHGAP25, CYTH1, SLAMF6, RASSF5, CD28, WAS, TET2, ITGAL, MKRN1, MX2,
NLRP1, APBB1IP, DDX60L, IL12RB1, IRF2, CFLAR, NCF2, NIN, KDM7A, CDC42SE1, PCED1B, ETS1, CD7, FLI1, RESF1, PREX1, CSK, ANKRD44, LCP2, SUN2, SETX, STK10, LRRK2, ARHGDIB, CSF2RB,
SPN, ERAP2, DOCK11, ARAP2, LNPEP, PIK3R5, CD48, LSP1, PARP14, MOB3A, CR1, DOCK8, PLXNC1, ARAP1, JAML, PDE7A, IKZF1, TNFRSF10C, TNFRSF1B, GIMAP1, RASSF3, GIMAP6, ZNF101, MNDA, SELL,
ARRB2, THEMIS2, PRKCB, RASGRP1, E2F3P1, PTPN6, EMB, PIK3CG, SMAP2, TCF7, APAF1, HLA-E, MPEG1, RAC2, ARHGAP30, TLR1, SLFN5, ATP11B, EVL, SNRK, CLEC2D, XPO6, MAP3K3, CD247, MYO1F,
TRAF3IP3, TAGAP, PSD4, KLF13, LIMD2, NLRP12, ITSN2, GMIP, CCDC69, GCA, TLR4, LYST, HELB, SIRPB1, PIK3CD, RASGRP2, TBC1D10C, B2M, CASP8, SELPLG, MAP4K1, CRLF3, PPP1R18, ITK, APOL6,
VNN2, EPB41, HCLS1, ARHGAP15, KAT6A, DENND2D, CTSS, SP110, ADCY7, GPR174, FAM78A, IL7R, FGR, GPSM3, DENND3, RNF166, CD226, NIBAN1, P2RY10, FPR2, DAPP1, IRF1, INPP5D, RIPOR2, CD3E,
CD6, GIMAP4, TMEM154, SSH2, HLA-B, NLRC5, PLEKHA2, CASP4, RBL2, PARVG, CCDC88C, FGL2, MCL1, LY75, NLRC4, TMC6, CD53, STAT5B, SASH3, ADGRE5, PARP8, CCDC88B, DCAF12, NLRC3, SP140,
PTK2B, GBP2, SMCHD1, SAMD9L, IL2RG, MXD1, CARD11, ERN1, GBP5, RNF213, PPP1R16B, AKNA, KLF2, RASA2, FNBP1, TLR6, SORL1, P2RY13, MBNL1, PAG1, TRIM38, TRIM22, BTN3A1, CD37, DPYD,
ACAP2, SEMA4D, ELF1, DTX3L, P2RY8, LAT, ATM, LY9, LITAF, MEFV, IL10RA, BCL2, SYK, NAMPT, ARHGAP9, RASAL3, DOCK10, SLFN12L, PTPRJ, ACAP1, OGT, SAMD9, XRN1, LAPTM5, RPS6KA1,
TXNIP, CYLD, RNF149, FYN, MARCHF8, TUT7, RHOH, DEF6, SEPTIN1, CD5, JAK1, MAP3K1, IL17RA, SLA, LCP1, R3HDM4, LEF1, TLR8, BTN3A3, ADGRE3, AKAP13, ITGA4, IQGAP1, HECA, STAT6,
RCSD1, ANKRD13A, HLA-A, CYTH4, ARHGEF1, CPPED1, CDC42SE2, NCOA4, S1PR4, TRANK1, LYN, CLEC7A, SMG1, FMNL1, CYTIP, MYO1G, CXCR2, MOB1A, ARHGAP45, SIRPB2, ATG16L2, IL16, UTRN, IL4R, WIPF1,
SLC12A6, TCP11L2, TMC8, CORO1A, RICTOR, EVI2B, ITGB2, ADAM8, RASSF2, PTPRC, GVINP1, SP100, FGD3, PLCB2, FYB1, RASA3, CARD8, CXCR4, SEPTIN6, ICAM3, NHSL2, RIN3, RABGAP1L, PSTPIP1, ARHGAP4
